Disease: Familial Thoracic Aortic Aneurysm 9
Species: Homo sapiens
Database: Rat Genome Database disease ontology annotations
Identifier: DOID:9006654
Synonyms: AAT9; MFAP5-related condition
Parent terms: is a thoracic aortic aneurysm
Evidence codes: IAGP association of genotype and phenotype

Genes annotated directly (1):
- MFAP5 (microfibril associated protein 5): IAGP from OMIM; IAGP from ClinVar PMID:25434006; IAGP from ClinVar PMID:25741868; 2 more
